Set: 19249085-Table2
Species: Homo sapiens
Database: Harmonizome dataset GeneSigDB Published Gene Signatures
Study: PMID:19249085
Link: http://genesigdb.org/genesigdb/signaturedetail.jsp?signatureId=19249085-Table2
Set type: PubMedID
Association: gene-PubMedID associations by PubMedID of publication reporting gene signature
Measurement: association by data aggregation

Genes (13):
CCL8 ADAM8 NR1D1 GBP4 CCL7 MMP12 CTSK NR2F6 CLCA3P CHIA ARG1 LILRB4 FCGBP
